Set: V (part 2 of 2)
Species: Homo sapiens
Database: Harmonizome dataset Allen Brain Atlas Adult Human Brain Tissue Gene Expression Profiles
Set type: tissue
Association: gene-tissue associations by differential expression of gene across tissues
Measurement: gene expression by microarray

High expression, continued:
TTC7B, SIRT6, DDIT4, IFT46, ERCC6L2-AS1, ZBED8, CNPY1, ZNF137P, KMT5B, GKAP1, ZNF235, FKBP3, NUP153, APBB1, ZNF292, WSCD1, PPP3CA-DT, PIAS3, ZNF611, ZNF439, IGFBP5, ABHD16A, NR2C1, AKAP9, SVEP1,
FBXO4, RNF170, FREM1, NFATC3, ZNF430, ANKRD12, ZC3H13, AOPEP, PEX13, LAS1L, ZNF780A, XRN2, GAREM1, TBC1D16, KBTBD4, PPOX, RPL13AP3, CCNE1, FBXW10B, PABPN1, NTMT1, SLC38A9, BICDL1, NOD2, CGGBP1,
SUPV3L1, LOC644006, LCLAT1, MARCHF8, NFIA, SCAF8, PDZD7, GPR135, NFIX, SUN5, DNTTIP1, ZDHHC18, LOC100190986, ECSIT, PRSS27, LOC81691, CNOT6, GPR171, SRFBP1, GOSR1, ADGRF1, CLDN9, RRAD, EED, XRN1,
LYN, ZNF211, MYO18A, MRM2, PRPF31, DIS3L2, KRTAP20-2, HNRNPH3, HNRNPA2B1, ZNF616, CYP2R1, SMC3, POLR3F, VPS45, TRA2B, TCAIM, CARD9, LURAP1L, ADAMTS16, EMD, TMEM216, ZNF655, CASQ2, EEF1AKMT2, SLC1A6,
CST6, CEL, DNAJC12, ORC2, SLC37A4, CCR3, RHOF, PTCD1, THUMPD2, HERPUD2, MAP3K6, RCAN3, REX1BD, XBP1, TMEM237, PRRC1, AGO4, UBASH3B, CERS5, RNF146, FASTKD4, COL27A1, ALG10B, KATNBL1, ZNF583,
TMED3, ASPHD2, SUV39H2, NEURL2, SRCAP, DNLZ, KAT6A, SNW1, PLPP6, PNISR, ARRDC1, GPR19, LSM14A, TXN2, RMDN3, NRG4, PUM2, HKDC1, TCEA2, SH3GL2, RC3H1, ALG10, RPRD1B, ALMS1, ZC3H8,
SLC13A2, ZNF501, BCL2L1, CARD17P, NUP107, EIF4B, CCNL1, NEUROD2, RPL24, EXOSC9, USP44, CREB1, LOC100128239, OSBP2, GEMIN2, ZNF445, ARSJ, PCBP1, ALG6, TMEM129, ZNF652, DKFZP586I1420, PRIMPOL, TNKS2, CLHC1,
EIF2A, CSNK1E, LRIT2, CROCCP3, ZNF256, ABHD17A, ZNF785, SRPK3, HDAC8, RAVER2, EIF2S2, TAF2, ZNF660, TIMP1, TAB1, CUL3, CSNK1A1, LATS1, PIWIL2, NUDCD1, CCDC138, UAP1, TAS2R46, ZP2, RBBP6,
ZNF397, ARL16, AGO2, RPS6KB2, L1TD1, PTK2B, ZNF618, RTL1, CATSPERG, TBC1D25, RNLS, GCOM1, ST8SIA5, CEP295, FPR2, LDAF1, H4C3, ATL2, CRY2, SEPHS1, ZBTB46, LAMB1, RAX2, GPHN, CDC23,
BTBD3, CDK2AP2, OBSCN, CCDC59, LOC100240734, KIN, TPR, ABLIM1, RPL18AP3, RBBP4, RNF115, WTAP, EML5, CA9, FUT6, SMIM19, ALDH1L2, DUS3L, COQ6, STRIP1, ZNF581, LYST, SLC35G2, MRPS34, RIMS1,
SKOR1, TSTD3P, KRTAP4-5, C2CD5, HNRNPA1L2, RNF34, LINC01560, MAML2, CA8, PIGU, DRAM2, ANKRA2, LOC100131943, CLN3, PMF1, CCDC183, FZD10-AS1, CECR2, TIMM21, LOC100128398, HMGN1, SLC26A5, SLC16A9, RPAP2, SLC35A3,
CLASRP, CBX7, CEP95, TAS2R13, GLS2, CCAR1, UGCG, GLRX, ZNF382, SRRM1, MCM6, SYT14, PPP4R3A, MICAL2, CEP76, BMS1P4, RBM8A, PER2, DDX17, ZUP1, OGA, KLRA1P, IREB2, DDX11L5, TET1,
KBTBD7, SIAH2, UBA1, ZNF175, PTH2, RBM25, IFITM10, GGT2P, ELF2, OSGEPL1, ZNF770, MAPK9, LOC729317, ATF7, MROH8, TMEM128, PPP2R2D, BTNL2, COXFA4L3, STPG4, KRTAP5-11, GNPAT, CTBP2, FBXO44, NBPF10,
SMN2, TMEM81, SPTY2D1, RPL10P1, H3C6, ZDHHC21, VEGFD, H4C8, SLC22A14, MBD5, DANCR, CCDC73, MED13L, DDHD1, ZFX, ZNF433, ZNF180, ZC3H6, DVL3, GTF2A1, CUZD1, SLC52A2, TMEM266, USP15, USP21,
INTS4, ACSF2, SYNE1, TEX101, XKR8, ZSCAN32, PIM1, SPRR3, SNRNP70, MTRF1, MACF1, SMAD4, FIZ1, H2AC21, ARFGEF3, CELSR3, XIRP1, YJU2B, CCT8, USF1, MCRIP2, ZNF814, AFF3, BDP1, STRA13,
NOAZFP, RFESD, ZNF253, ACAD8, PMS2P9, EME2, LYSMD3, FIGNL2, C3orf62, ZNF414, DENND2B, ATP11B, BTBD7, GRK4, AMBRA1, MFSD2B, ZNF793, KIFC2, PDLIM3, RNF168, DDX23, TRPV1, UBE2J2, QSOX2, ZNF681,
ZNF830, CTDSP1, SPEM2, TMEM161A, FMR1, WDCP, CIAO2B, RRN3, ZNF90, LOC554206, LOC338667, METTL25B, IBA57, SF3A2, ZNF644, GID8, PCDHB18P, CCM2L, KRTAP4-2, UBTD2, IRF6, ARL17A, SON, RELA, ZNF268,
MIEF1, CRYZL1, CNKSR1, YPEL4, ENKD1, KRTAP21-2, MTHFS, MTMR7, SEPTIN9, NUP54, APPL1, ATF1, TNF, NOL11, NSD1, ZNF440, UNC13C, ZCCHC8, LOC100287525, COIL, NRIP1, CPLANE1, ANKH, SREBF2, PCDHA11,
LOC199882, SPON2, AOX1, PDE1A, SENP1, TMEM260, RTL10, KMT2E, USP45, DNAH2, FAM193A, DDX47, TTLL13, ELK3, CEP85L, KARS1, SF3A1, LOC100287430, TFB2M, IER3IP1, NAA16, SF3A3

Low expression (2444):
NT5E, GSAP, E2F3, SPAG16, SPON1, ULK4, SLITRK2, SLIT2, KLHL5, PDE7B, RBM43, GXYLT2, ATP6V0A4, MYCNOS, CGNL1, ADK, MTTP, SPATA6, GAB2, TMEM44, THBS4, TNNI3, TMEM123, CANT1, POU3F2,
PTPN13, NOG, FGD5, MALL, INHBB, LRIG3, CRYBG3, CLIC5, NABP1, CDH1, LOC729722, RBM20, CCDC170, TRIM14, PDE4B, LY96, GRID1, HEG1, BCAN, SP140, TSPYL5, IFT70A, MT1E, CABCOCO1, LIMCH1,
ITPR2, PRDM16, TMSB4Y, AKNA, RND3, CRYGD, SLC39A11, STARD13, PLPPR3, TSGA10, FAT4, CACUL1, NEK11, TRAM2-AS1, TTF2, ANKMY2, IGSF1, GSTT2, CPO, KPNA3, GNAL, NAV1, METTL8, ZNF396, CMPK2,
CETN4P, FIGN, ACRV1, PLXDC2, CDC14A, GADD45A, PALM2AKAP2, FKRP, EGLN3, SPATA4, TXNDC5, SH3KBP1, SMAD3, ATP13A4, BLID, MARCHF1, HYOU1, MLEC, KCNQ3, NLN, EGFR, RIN2, DCX, HERC6, SLC25A33,
HTRA3, PFDN6, ZEB2, MRO, DPYS, SYT16, LRRC43, CAT, KCNA4, LOC728819, IL4R, DIMT1, SIPA1L2, PCDH11X, LOC399815, GALNT10, PRTFDC1, PRKCQ, ERBIN, STAT4, LARP1, PRKD1, HERC5, PCDH10, KIF19,
GRAMD1C, UCHL1, OR7E36P, KCNE4, EFCAB5, C1QL2, XRCC4, EFCAB11, TRIM34, SEMA3D, RUNX2, CABLES1, YES1, IGSF3, MYO10, LOC441601, APBB2, KIF11, MNDA, BZW1, IL1RAP, RASD2, KIF6, C2orf80, CCDC102B,
BDH2, NWD1, MGC2889, TAFA4, SHC2, MYBPC1, CKMT2, GGACT, ACBD5, DMAC2L, NR2F2, MEAF6, SLC24A1, HSF2BP, P2RY14, CXCL12, POU3F1, GLUD2, SYDE2, WASL, STX17, ANKRD30BP2, RAB31, LOC727799, SLC49A4,
SEMA5A, EXOC6B, KIAA1671, RNASEL, F3, ABCC9, BORCS5, PHLDA3, FSCN1, HSP90AA1, GRIP1, KLHL12, IFT70B, CDH11, FANK1, TMTC1, CTSO, RENBP, MRPL19, SRI, LOC344593, CYP7B1, NDST1, MAOA, BCAT1,
BTG3, TTC28, PDE6B, COL11A1, RNF144B, WDR35, DNAI4, ZMYM2, HTR4, ISOC1, ATP2C2, ANOS1, ACER3, KYAT3, NPL, COL9A1, DTX3L, CPD, LRRC7, CMKLR1, TENM2, DGKB, ZNF366, CRHBP, IL13RA2,
MT1G, GBP2, PTPRJ, DUSP18, SOX21, SGCD, ZC3HAV1L, VRK2, AKIRIN2, NTNG1, ZC3HAV1, LAYN, CFAP206, PCDH15, ROPN1L, CDC14B, SOWAHC, SLC12A6, ENKUR, KLRC2, PXDN, DIPK1C, NEK10, PALS1, PCOLCE2,
OSBPL5, KLRC4, ME1, VAV2, CACNA2D4, LOC375196, OTX1, SLC13A5, ACAN, SLC38A3, CES5A, VMA21, GRB14, GCLC, PRKCQ-AS1, OLIG2, NCKAP5, GIMAP4, ARHGEF10, DEPDC7, ST3GAL5, CCN5, LRP5L, SNX1, STAM2,
EPCAM, AASS, RAB2A, SASH1, ABI3BP, PSMB2, TAOK1, PARD3B, TLL2, ARHGAP24, SLC30A9, PAPSS2, SOX5, SAMD5, ASAP1, CCDC191, ACSS3, PHF11, CXCL14, ZFHX4, PEX2, DUSP22, ST8SIA4, LINC-PINT, GVINP1,
KLRC3, NECAB2, MT2A, PLS3, HMGN5, BCL11B, GPD1L, FSTL1, LRRC8E, GEM, LYLDT1, VSTM4, MT1L, MORN5, SH3BP4, CHMP4B, SDAD1, LIAS, MET, ANKRD30BL, TRIM5, CCDC25, CHL1, RIOX2, ALB,
KIF7, FAM124A, BLOC1S1, ZNF713, RBP4, IMPA1, PARP3, TMEM181, HDLBP, FN1, VSTM1, SERPINE2, TNIP2, TOMM34, MKRN3, BCL2, ANAPC15, REST, SLC8A3, ALDH4A1, RNF141, LZIC, PALMD, BCL3, KIRREL2,
TRIP12, LHFPL2, CCNA1, NCAN, AGPAT1, CSF2RA, CAPZB, ZSWIM6, MT1A, TSPAN6, NRP1, SDC3, TNFRSF1A, PFKFB2, CCDC88A, NKAIN3, WNT10A, CD22, EPB41L4A, PCDH11Y, PTPRK, TNFAIP6, ROR2, UBE2Q2P1, CCDC91,
COL12A1, ID1, PPP2R5A, LGALS8, RRM2B, DCDC1, TSLIG3A, VANGL1, ARPC5, CAVIN2, LOXL1, NEK6, NTF4, PTPN5, TRPS1, LINC00652, DDX60, HCFC2, LIFR, IPO11, DOCK6, EXOC5, SLC30A1, CDH20, ITPRIPL2,
TINCR, SYT17, SORT1, AGPAT5, LACTB2, ENAH, PPP1R3C, WDR48, ITGA6, E2F1, NADK2, CDH13, MIR100HG, TMEM135, SERINC5, LOC441052, FREM3, MN1, TFEC, ACVR1C, CRYGA, SHROOM4, HENMT1, GLIS3, PRELID2,
MEST, PDE11A, CSRNP3, OSBPL3, ZNF217, BRINP2, SLC25A18, LOC150519, MYBPHL, GAB1, TLK1, TRIM59, CHST1, RGS22, MT1M, LINC00320, WBP11, RXRA, PCDH9, IFIT3, KPNA4, PPFIA2, PPIF, ZFHX3, PDE8A,
CEP41, MINDY4, PPP1R2B, EMX2OS, WDR31, ZSCAN5A, FAT3, MT1B, SARAF, WNT5B, CHRM2, NETO1, PSTK, PTP4A1, C4orf36, PRDM16-DT, SPA17, GPATCH11, LRMDA, ABCB1, NUDT14, TMEM164, KCNS3, NLGN3, MAP4K4,
IMPACT, SLC39A12, TTC23L, SLC22A3, RANBP3L, SLC40A1, CFAP90, MBD2, ENOX2, LGALS2, LINC01098, CFAP43, CCDC127, CMAHP, RALB, HMOX1, PRKAR1A, TENM4, DIO2, NECAB1, UQCC2, PPP2R2B, NDC1, APCDD1, TCIM,
PDZD2, ACLY, JAG1, DNAI7, TMEFF2, MCUB, LMO1, BARD1, TWF1, PABIR3, DLX6, NECTIN3, WASHC3, PLXND1, FCGBP, PDGFRA, FKBP5, RHOQ, HEPH, GNAQ, COBLL1, TSC22D1, MORN2, NOTCH1, RPA4,
PMP2, BST2, JAKMIP1, BLVRB, EYA2, ITM2C, LHX6, CHMP2B, YBX3, ALDH5A1, ARHGAP25, CLIC4, PTPN11, FTL, CHEK2, LRP11, USP14, CD58, MMD2, B3GALT2, BLOC1S6, DACH2, ABR, RELB, SYT6,
HTATIP2, ARRDC4, CTXN3, AKAP13, ANGEL1, TMCC3, CDH4, SLC9A9, SH3GLB1, LCP2, SCUBE1, DRC9, PROS1, CELSR2, ELAPOR1, TAC1, CFAP210, GNB4, DMRT2, RALA, TXNRD1, TXN, RAP2A, FAM184B, ATP7A,
CASP7, DRC8, GRAMD2B, RHEB, SOD1, NUDT16, PSAT1, HMGCS1, ZNF710, VSIR, MTA3, NTSR2, SPRED1, WLS, PTRH1, MDFIC, GNPDA1, NPHP1, FOXO1, SKIL, FAM81A, SPSB1, PDGFA, LRRTM1, GRM5,
DNAAF19, DAP, MAPRE1, SRPK2, EEIG1, BBS2, FGFR1OP2, XAF1, GDPD2, PTPRO, SLCO1C1, CHGA, AQP4, SATB2, CH25H, P2RY12, ETFRF1, DRC2, PPP1R42, TSPAN31, GMIP, OLFM2, ARHGEF6, MAPRE2, PEBP4,
PCSK1, B3GLCT, MDH1B, EYA1, UAP1L1, ATAD2, NOTCH2, BCL11A, FAS, RHOU, SORCS1, GNG12, FGF7, INSYN2B, SAMD15, SST, ERLEC1, LYRM9, RHOBTB1, CPT1A, FZD5, LRP4, PRKCA, AMOT, FAM174B,
SOX9-AS1, NEK7, HSP90B1, ADCY7, DNAJC10, OMG, CAB39L, FBN1, CD36, NMI, FGF13, NCAM2, MGC45800, FARP1, SCARB1, MAOB, KPNA1, GUF1, KLHL32, GRSF1, IKBIP, AHR, DMGDH, MAST3, RASGRP3,
FKBP9, RYBP, NXPH1, RHOA, DYNC2LI1, EDN3, KIF2A, CDV3, DRC11, C20orf96, CHI3L1, GMFG, TOX2, GABRA3, ETFB, SEPTIN7, ARLN, MAST4, OPA1, BTBD1, MSH3, SOX6, FGD4, MR1, AAGAB,
FTCDNL1, CCDC85A, BLTP1, PDE8B, APOLD1, FYCO1, ODAD4, BMPR2, ADGRG1, CHRDL2, FAM161B, NTSR1, GJB6, PAPSS1, NAALAD2, SLC48A1, CSPG4, TMEM54, HSDL2, HTR7, HYDIN, NTPCR, IGSF11, CCDC71L, SH2D5,
AGBL4, NKX3-1, NQO1, CALU, COL10A1, CRISPLD1, TVP23A, JAM2, ANGPTL4, DISC1, ANKRD45, HTR1D, DNAJB4, SH3RF1, ERMAP, ASCL2, TMED2, TGFB2, VBP1, CD84, CNDP2, SIL1, GPR17, DTD1, PEAK1,
FTHL17, GLUD1, BRAP, PLCE1, UBLCP1, SPTLC2, CREM, ITGB8, TMEFF1, PTGFRN, SMARCA5, IFNAR1, NOSTRIN, ZDHHC4, PODXL, PTGES3, TAF10, CFAP276, ZNRD2, MYRF, INSM2, LOC100288929, CD38, DDX60L, CCNYL1,
GRIA3, FAM120AOS, LAMP2, SHC4, SPX, NFASC, SLC35F1, DEMA1, SPEF1, PNPLA8, TEDC1, EIF3J, PARP14, LRRC34, SCARB2, EPHB2, P3H2, OSBPL8, LRRC4C, MAGEL2, SWAP70, IGSF6, PDZD11, PDK4, S1PR5,
ZMPSTE24, MYOZ2, GPATCH2, C6orf62, CENPS, GHR, WDR1, MYDGF, ARHGDIA, LETR1, MAN2B2, LBR, TNIK, DDN, ARL8B, AP2B1, RAB5A, CARHSP1, CDK6, FAM204A, PRXL2A, SLC16A1, RAB6A, SLC1A4, NFE2L1,
PDZD8, TLR4, LTBP4, SYNM, UACA, RAPGEF3, SLFN5, PTPRF, ADSS2, DYRK3, SEMA6D, SGMS1, HMGB3P22, CENPE, LOC100132831, LOC400750, RAB27B, ANO3, SLX4IP, SDHAF3, MX2, SSTR1, PARM1, LINC00689, ALDH2,
OLIG1, TSPAN3, GUCY1B1, DIAPH2, GLUL, SILC1, WNT3, TMEM229A, CFAP157, BAMBI, EMG1, MBOAT2, AGPAT4, GAS2, HS6ST3, PLCL1, PRKD2, ACSBG1, CNTNAP2, SUSD5, PDE1B, XPR1, VEGFB, KLRC1, ISG20,
NRARP, UHMK1, PITPNC1, MX1, GOLIM4, AGFG1, GTF2F2, CLCN3, ASXL3, FOXA2, TMEM47, CAP1, EGFL7, SH3BGR, RFTN2, CABYR, POU2AF1, APC, PDZRN4, HMGB1P1, MOCS2, LRRC10B, SLC1A2, TTL, ZMAT4,
PCDH19, B9D2, GLOD4, FSIP1, CTNND1, NEMP2, PDCD10, HSPA9, CACHD1, RABEP1, APOC1, ROBO1, ARMCX2, STX7, QPCT, RAB3IL1, SNTA1, CFAP20DC, DUSP6, C1GALT1, TBC1D22A, BIRC3, CDC27, GYG2, NRP2,
FAM86C1P, RNF125, LRRTM4, GNG10, CASP10, SGK3, MPST, ADAM21, PEDS1-UBE2V1, HHAT, TMEM268, TXNDC9, LIN28B, ISG15, MVB12B, SPIN4, RIMBP3, DNAH14, LDAH, ADA, CPEB2, ZNF277, RGL3, SPCS1, CYRIA,
UQCC5, CYB5B, KIF17, BHLHE40, HNRNPH2, MTURN, AK5, TLCD5, DNAI3, SDC4, DACT3, S100Z, EMP1, QTMAN, PARP9, PDGFC, ST6GAL1, CREG2, NIPSNAP3A, SHTN1, DSCAML1, ABITRAM, IFIH1, HHIP, SLC24A4,
SLCO1A2, LRRCC1, LMO3, FERMT1, MLF1, ATPAF1, NELFE, AGBL1, TCHH, OR2L13, CPSF2, F13A1, HSPH1, NMU, SLC44A5, ADGRF5P2, CFAP46, LOC100129034, FOXI1, PTGS1, UBE2L3, RIGI, PLPPR1, VAV1, RAB7A,
NIPA1, HMMR, MT1H, NRAS, MPL, DNAAF4, PMAIP1, RASAL1, TMOD2, TCP11L1, CTXN1, KDR, ADRB1, PHGDH, CARD10, KLHL6, DRD5, MTARC2, KCNN3, LTBP1, CAB39, TEX15, NOP16, GSTK1, LOC100130331,
TATDN3, CASC2, DNAH7, SERPINI1, SNX7, ZNF469, LHFPL3, SUCLG2, SNX19, SCD5, NUTF2, LRRC3, BCAP29, SEMA3C, HSPD1, ANTXR2, SRD5A3, STK3, IL6R, VIM, DNAJC5, DPCD, ABCC4, ACKR3, GPC5,
MAFK, COQ2, CYB5D2, FGD3, OSBPL1A, ACOT13, OTUD6B, RGS4, LOC100289058, RMI2, IDS, PACRGL, LOC442113, KIF21A, B3GAT2, RAB22A, PLD1, EVI2B, TBC1D7, INPPL1, COL25A1, TMEM17, CRYBB1, OXTR, SPTBN1,
SCFD2, ECE1, VXN, OR7E156P, TLR3, ADM, KATNIP, CNKSR3, EMP2, CPPED1, MYO1B, FBP1, POPDC3, CD248, PAMR1, GPR160, RNF11, JAM3, AGPAT3, RBM34, MPEG1, ARHGAP32, DCLK2, ZDHHC24, LY6H,
SESN3, SLC25A20, P2RY2, CIMAP3, HSP90AB1, LAMC3, VPS41, LPAR1, SP110, RAB6C, EZR, BBS4, AGA, LIX1, AKAP19, CLDN1, DHRS3, CSDE1, CDC50A, ANKRD29, KHDRBS2, PDCD6IP, ISM1, P2RY1, LRRC8C,
ZNF503, KIF9, THBS2, CC2D2B, TOM1L2, SOX2-OT, ZZZ3, DPH3P1, SUGCT, CLINT1, SALL3, LOC389607, YWHAEP5, LOC284072, RPRM, HMGB3P1, TBC1D10C, ABCC12, REEP1, ETV6, CCDC14, EIF5A2, QKI, ARAP2, NDRG1,
RSPH1, ERI2, HSPA4, CLIC2, SHB, KIFC3, NRGN, PCDH17, WNT10B, CDH19, ADRB2, ADI1, OR2M4, CLIC3, BRCA1, ITM2A, PTCD2, AP3B1, FAXDC2, ADGRL4, GALNT2, PCDH8, POLE4, NLGN4Y, LOH12CR2,
DNAL1, SLC12A7, NPY5R, RNF181, TAF13, RASL10A, EVI2A, VPS35, SQOR, ARFGEF2, TADA3, TNFAIP2, ADAD2, SPATA24, LGI4, LAMP1, CDC14C, ITIH5, PTPRT, NDUFAF2, GUCY1A1, CCN2, PEX5L, PTRH2, AZIN1,
NPY1R, OLR1, QTRT2, EMC10, EPHB4, DIPK1A, EPAS1, FAM162A, PECAM1, SEMA3A, NOVA2, ITCH, TMEM33, LRRK2, TMEM121, RNF157, XPOT, FANCL, SECISBP2L, C1RL, PLCB2, CD226, MBNL3, RDH10, XKR9,
PARD3, FAM161A, REEP5, DOCK1, RAP2B, DCAF4, CTAGE11P, HSD17B12, C1D, ANKRD18DP, SH3BGRL2, KCNJ8, KCNMB2, TEX47, ATP6AP2, FDX2, GDAP1, CCR1, RNF213, GPATCH4, RHPN1, SMOC1, SUSD1, REP15, CSMD3,
DUSP7, PGRMC1, ARRDC2, SCOC, TAFA1, ENDOU, NUDT15, NEIL2, ACVRL1, LOC100270746, LEF1, MAP6, ATP8A1, RCBTB1, S100A1, UBL3, MRAS, ZMYND12, LOC100294033, TPPP, NTN4, MYO1E, TEX264, B9D1, TOX,
UGGT2, COX16, RSAD2, PFDN1, ATOX1, ABCG2, APOD, MAGT1, PALLD, HEATR5A, CERS1, CCDC169, VSTM2A, HSD17B4, SIGLEC11, ZRANB3, HDAC1, RNF13, PHLDA2, ALCAM, PSENEN, SHE, DOCK10, CA2, CCDC88C,
CSF1R, HBE1, GBP4, PARVA, CYYR1, HTRA1, EDIL3, SSC4D, RTF2, LINC00839, H2BC12, NLK, RERG, PRDX6, CETN2, GASK1B, PPP2R3A, KIAA1217, OAT, OAS1, PRR18, CHCHD5, MYLK, ARL1, NIM1K,
F12, SDK2, TMEM100, TMEM232, DEPDC4, IFI44L, SLC8A1, FOXP2, BAALC, RAB10, MLKL, SYNPO2, CHST15, DOCK4, EXOC1, AP5S1, NR0B1, C1orf122, HBQ1, LOC729305, CBR1, MAP9, AMFR, DRC10, NNT,
DAAM2, FAM13C, AKIRIN1, NCALD, FRAS1, IL18R1, PLPPR4, ACAA2, PPP6R1, MRPL50, BAIAP3, ZFP36L2, IMPG2, PLAAT4, INF2, TOR1AIP1, KCNIP3, OCIAD1, KCNJ10, TM7SF2, CCDC87, WDR47, URB1-DT, PPARA, POLD4,
CAST, ANXA4, CMAS, TIMP2, KCNA5, GNAO1, NIT2, RND1, KICS2, CCDC39, PPP2R5C, CDT1, CTSV, SETD3, ACTR2, CXADR, SYT11, ABHD16B, FIG4, FADS2, NDUFAF3, KCTD16, MPC2, RHOBTB2, CPNE4,
LRRC75A, RORB, BEX4, UBXN8, EIF2AK2, LORICRIN, TIMP3, SPTLC1, WNT4, IQCH, ZNF473CR, HEMK2, TRAPPC10, CALHM6, ST8SIA6, WDR43, NPAS3, LMLN, LINC03122, SEMA5B, TOP1MT, PCDH7, EYA4, LOC727803, CPM,
ARSF, TIMM10B, KIAA0930, TCL1B, STARD3NL, KIF26A, CDRT15P3, NBL1, LOC389199, PABIR2, BABAM2, GTPBP4, SPRING1, MRPL55, PDE4D, TMEM171, GNA14, MCF2, EFCAB6, ZFP69B, NPTX2, CHRM3, LOC339803, SLC39A10, LRTOMT,
BTC, TAPBPL, KLF4, SLC7A10, TICAM1, HSPB8, DPYSL3, TANC2, HCLS1, ADAP2, TP53TG1, CDKL2, FAM86B1, UBE2V2, SFTA1P, MRPL1, RBMS3, DPYD, STXBP6, TMED5, SUB1, CSPG5, DNAAF9, CIDEA, KCNJ2,
ADRA1D, FAM229B, NCAM1, LRRC55, KCTD10, TACC1, CEBPB, CFAP52, BMP8B, MFSD2A, L3MBTL3, BEX3, ZNF106, LOC389895, OPALIN, TM9SF3, TMEM117, BHMT2, SLC17A6, PJA2, FBXO7, ILDR2, PLEKHG3, ASCL1, MIS18BP1,
CST5, WWC1, SELPLG, LOC391334, SPAST, POPDC1, RPP40, GPAM, VWA1, MTMR6, HTR2A, KCNC2, SLC14A1, HEPACAM, STING1, HYCC1, RGS9BP, NPC2, LOC729683, POU6F2, NDUFA3, LOC100129361, PEX19, TMBIM6, CYLD,
RLIMP3, IFT80, FUNDC1, AHCYL2, PIP4K2A, CFAP144P1, NUS1, CDC42SE2, TP53RK, ATXN10, SMIM24, ACTN3, MRPS33, CARTPT, SPMIP5, SSBP1, CD63, UBE2H, SLC10A4, TAX1BP1, PRKACB, DNAJB9, PLK2, CT45A1, ETS1,
CHORDC1, PXMP4, MBNL1, B3GNT2, SEM1, CD86, BOLA2, LINC01260, MBP, ACTR3, ATRNL1, TNFRSF10B, CCRL2, ARNT2, CRYZ, STARD7, NSMF, TPM3, MRPS16, PRDM11, CNTNAP5, LOC729680, CFAP251, PDK3, THY1,
ALK, CCDC74B, DDA1, MRPL49, SLC35F2, PCGF5, CDK5R2, GLDN, COPB2, PRSS35, CRIM1, RNASET2, MYH11, TP53BP2, RCSD1, LOC100130691, ENG, VWC2L, INTU, RRP36, MORN3, TMEM42, TGFBR3, PDGFRB, USB1,
ATP6V1E2, CDH8, LBH, PARP8, CCDC34, TXNDC17, C1orf52, UBE2T, KRTAP19-8, PHLDB2, ATG9B, DLL1, STBD1, BMP2, TBC1D10A, CTNNA2, IFI44, CFAP119, SEPTIN10, NORAD, CCDC74A, BTBD10, ADH5, GPR4, NUDT21,
RHBDD2, BEND5, LACC1, SOX10, MS4A15, PIR, B4GALT2, TAPT1-AS1, CCDC152, FHIT, SSX2B, ANO6, STON2, GPR132, LINC01102, COX6B1, PROC, ELL2, TTC29, PRRG1, ACOT11, PXYLP1, PLAAT1, ADGRF5, YBX2,
DAD1, C2CD4C, BDNF-AS, BMP7, CHURC1, FOXL2, WIPF1, ADAMTS19, KIF13B, LINC02716, ACY3, PPFIBP1, L3MBTL4, TRAF3IP3, PEBP1, C11orf97, LDB2, LMBRD2, TNS1, DNAAF11, TMEM150C, AQP4-AS1, DGAT2, LHPP, BNIP3L,
NEURL1B, TBC1D8B, PRMT2IP, TRUB1, VGF, NEFM, ZCCHC17, YWHAE, FRZB, GRIN3A, ARHGAP1, FOXC1, RTKN, FAM9B, ARHGAP42, EPS15, JCAD, TNC, ANXA1, EML1, MAP3K8, RLBP1, DLEC1, HMG20B, KCNH8,
PNMA8B, RHOQP3, THEMIS2, SHC3, C1orf198, DOCK11, USP11, CCDC85B, LRRC8D, CARS1, SIGLEC10, ENY2, LIMD2, CPNE5, HRK, FUOM, CCNY, VWA3A, SLC27A5, PRXL2B, CD9, PRICKLE2, GTPBP3, PMEPA1, ASAH2,
AR, PLAAT3, SLC2A5, LIAT1, NEDD9, YWHAG, DYSF, IQCJ, ZNF593, DPH3, SLC22A23, KLF3, PSMA3, SPR, SCRN3, ANK2, ADAMTS9, GPR26, LOC100289350, STOX1, IARS2, KCTD4, MIPOL1, AADAT, TGFBR2,
PLAU, CYSTM1, CD53, HOXB13, KATNAL2, HAR1A, LMBR1, C10orf90, PML, LAMTOR1, HES4, LOC441454, IFT22, SAYSD1, DSCAM, ANKRD55, PPCS, ARMC10P1, NME9, PSRC1, GPR37, DLC1, ATP5ME, GFM2, ACSL4,
SYT10, FAM111A, GLG1, RAB36, CIB1, FRG1BP, CX3CL1, SLC1A1, CSGALNACT1, APP, TENM3, PRKAG2, WDR86, SOX2, MATK, A2M, AKR1C3, CTSC, TESPA1, LCNL1, TPRG1L, P2RY13, NCEH1, TLN2, KIF5B,
AK7, IFT54, PCYOX1, IGFN1, UTRN, ASTN1, PWWP3B, OR2AK2, CTTNBP2, HMGB3P6, TRIM56, COA5, SIK3, RADX, FMNL2, EFNA3, DYNLT3, CASC15, RAC2, ADSS1, FERMT2, MRPL3, CD276, SC5D, MCFD2,
LANCL3, SYNE3, WFDC2, GALR1, GGTA1P, PCDH18, PRR5, SERF1B, GRN, KLF2, RASGRF2, NEO1, TRIM36, DIO3OS, RBP7, CHEK2P2, NOL6, STK32C, RPRD1A, CD164, CHP2, SUCLA2, CACNA2D1, CFD, GPR183,
RGMA, TBC1D26, STAR, RAB6B, INPP5D, KCNA6, SALL1, IL10RA, GPR149, CFAP221, HORMAD1, PPP1R11, GPAT2, C2orf72, GCLM, FMN1, ATIC, AGPAT2, CHRFAM7A, RUNX1, TSHZ3, TPST2, HPGD, CBX3, FMOD,
NPR3, BACE2, PDYN, AJAP1, EPB41L2, TRIM22, SLC12A8, VDAC1P1, CCDC92, RHBDL2, ZMAT3, IGFBP7, SRP19, PREX2, ANXA3, PACRG, TC2N, MTX2, CTSS, PPIC, BASP1, SOX11, FOXS1, HABP4, SFTPC,
ZMAT2, BBOX1, BICC1, ANKRD42, FOXQ1, SKP1, CLPTM1L, DENND3, SKAP2, RASSF5, GLRX2, GIMAP7, HS3ST5, TMBIM1, UQCRQ, NICOL1, GALNT6, GOLM2, TEX26, C21orf91, CYB561, ZFHX4-AS1, SCO1, STAU1, PNPO,
BTBD9, GNG7, FLRT2, VASN, RIMBP2, GFRA1, TUSC2, RSPO4, SYT5, TXLNB, RFFL, THUMPD3, SNX9, TXNL4A, CHST11, AGRN, MON1A, MARK1, SEMA4A, CMTM3, DZANK1, GRAMD4, SH2D2A, IRAG1, CHRNA7,
ADGRB1, LGALS9B, ARHGEF4, FAM171A1, PHKB, MT1X, IL13RA1, ERBB3, NELL1, SRD5A1, RAB11B, USP6NL, ATP6V1D, PYCR2, MROH7, SIK1, FILIP1L, PIERCE1, BMP8A, C1orf216, PLPPR5, ELANE, FYRD1, SQLE, ZEB1,
SAR1B, SLC12A2, TMEM208, BBIP1, FES, NCOA4, NUDT3, ELFN2, CCDC102A, MAN2A1, LRRC27, TMEM165, GARIN1B, TWSG1, ALOX12P2, RDX, EFHD1, IFITM2, HAAO, HDAC11, FYB1, PFDN4, ARMC10, ANHX, DESI1,
ADIRF, COL9A2, SPINK2, RPS6KC1, LOC100131532, TOX3, PLA2G4A, LDOC1, ATP6V0E1, MSANTD3, NKIRAS1, LOC100128775, LOC100131482, CCL28, SH3BGRL3, BATF3, ACSL3, NDUFAF8, SNX10, EIF4G3, PRKAR2B, DRAM1, GCC2, MRPS25, AMZ1,
RASAL2, DCN, ELFN1, CORT, MIAT, GREM2, CFHR3, ARMC9, MACC1, ATP2C1, PXDNL, PARP12, SAMSN1, SMIM7, GHITM, STAT1, STEAP1, APOOL, AMPD3, SRP14, PTP4A2, TAC3, EGFL6, AGTPBP1, ARHGAP35,
MYLK4, CCL3, PDE2A, SOHLH2, CAPN13, MARCHF4, IFITM1, LAMA1, DNAJA4, PSMA4, GRIN2B, OR7E24, SNORC, TMEM131, RGS5, GPSM2, ABHD12B, RAN, C1orf53, FAM149B1, THRB, GAL3ST4, PPEF1, ATP10D, PDGFD,
ARHGDIB, NHSL3, TP53I13, AMN1, ROMO1, IRAG1-AS1, BCAS1, DYNLL1, SLC9B1P1, MKX, PNMT, FANCF, ANO4, LUZP2, SREBF1, TNFSF10, CCDC90B, RAB14, MARCHF10, B3GAT1-DT, KALRN, MMP28, VWF, FAM149A, CCDC160,
GRM2, HIP1R, MRPS17, CLEC14A, GLI3, TMED8, DRC1, FKBP9P1, CDC42EP3, LYRM4, ACTC1, ALDH6A1, SLC7A11, C5orf58, ZNF883, SLC9A2, NDN, FBXL7, SLC71A1, CAPG, PRKG2, TPP1, ANO5, ITGA9, SPOCK3,
PTPRN2, NEU4, ERG, PACC1, RTN3, CCK, IL6, DNAJC6, CINP, LOC400099, GPR34, HSPA13, FECH, MGAT4C, SYNJ2, GLTP, FTH1P20, MTIF2, EMX2, MITF, VCX, SDSL, SEC14L2, COLCA1, DCHS2,
FABP6, RBM18, LPCAT2, ATP5F1E, COPS9, ANKRD33B, GSTO2, ST13P18, GDF1, SLC7A7, RIPK2, FXYD5, C16orf46, COL24A1, OR5L2, TOR1AIP2, SYNDIG1L, ACOX3, HPSE2, HRH1, CHSY3, OVCH1, ZNF516, B3GNT7, SPECC1,
GLRX3, ETS2, SLC30A5, LRRC9, TAMALIN, TBL1X, HTR1A, RTKN2, LOC645166, BCAP31, PNMA2, KXD1, B3GAT1, EEF2KMT, CTNNA1, DPP10, CCN1, OSBPL10, ATP6V1E1, SERPINB8, LRRTM2, PLEKHA2, FXYD7, PPM1M, ODAD2,
FKBP11, ANAPC13, SYAP1, CYTH4, CYB5R5, RNASEH2C, ETNPPL, CALCOCO2, ABCA1, SLC30A10, ID3, FCGR2A, DMWD, RAB7B, CD68, TMEM132B, SH3BGRL, RHOC, ATP1A2, SHISA7, LYPD5, RNASE1, ZAR1, MAPK8IP1, TBC1D13,
NEK3, IL34, FGFBP2, SIAE, DENND10, C6orf89, STUM, EPSTI1, DNALI1, CNOT11, EPHA10, DUSP19, APOL3, GPIHBP1, CTNND2, LSP1, RAMP1, HRH2, PRICKLE4, UTP25, DBX2, MGP, TSR1, CLSTN2, RHCE,
LINC00545, FNDC3B, PREX1, PDP1, NSUN3, LEPR, STYK1, TCF7L2, SOX8, SMURF1, LOC100129781, ST6GALNAC5, GAMT, TDRD10, NXPE3, LAMA3, TMEM91, MND1, DBN1, GPR179, MAN1A2, LOC728024, DNAJC19, FBLN5, HSPBP1,
MMP17, CYRIB, ABAT, ARMCX3, PLAC9, QDPR, LIMS2, WDR7, SLCO2B1, RIIAD1, LZTS1, DCUN1D1, NSF, NOX4, SAT1, PLEKHG1, HIGD2B, RYR3, GNG5, MOXD1, PTPN14, SVIP, CYREN, SCAND1, POMP,
KCNAB2, CISD3, RNF128, SLC37A2, MAL, KIF16B, KAZALD1, QRFP, PIEZO2, TMEM144, OVOS1P, EXTL1, MAP2K4, PITPNB, GPR62, PRSS12, DEGS1, HIGD1A, ERF, ALDH7A1, FRMD4B, VWA5A, DOCK8, PRR13, TMEM53,
CLPB, UBE2G1, ADGRA1, GPRASP3, GSG1L, NRG3, PSD4, SLC35A2, LILRA1, HS2ST1, HTR1F, SCRG1, PLEKHM3, ZFR2, PRMT2, GSKIP, GABRG1, ECHDC1, GPM6B, FAP, NGRN, DENND1A, SFRP2, SMCO4, TSKU,
CRTAP, AKTIP, PFN2, PNPLA3, OSCP1, GSTZ1, CAPN12, KIF21B, BRD3OS, PMP22, TNFSF13, ST13P1, KCTD17, FDFT1, WARS1, IDH2, NANOS3, CMBL, KLHL25, PRR15, ENGASE, CLPX, ITGA2, C11orf71, VCPIP1,
NDFIP1, PTRHD1, SEC14L5, PIGX, PDLIM7, ANKRD13C-DT, NEFL, PTGES, RCAN2, PDLIM5, FBXO36, H1-1, ADAMTS7, SYNPO, CNIH3, FTO, UROS, OC90, FMO4, CDH6, ASAP3, MERTK, PKD1L2, SRGN, MRPS6,
TXLNGY, IQGAP1, GAL3ST1, SLC15A2, TMEM45B, NCBP2, ITPKB, KCNH5, DIAPH3, PIF1, TRIM58, QPRT, CTAGE4, C1QL1, CHMP1B, FGF1, RRP12, EFL1, BEX1, SMARCA2, SOD2, KPNA2, KIAA1549, HMGB3, RASL10B,
DMRTA2, ABRACL, CACNG6, ABHD15, SOX3, GULP1, FER, RFK, LDHD, ERICH5, POU2AF3, UBALD2, ADAM28, MICOS13, CHRNB2, FOXD1, DCTN1-AS1, TM2D1, DNAJC11
